ADIBENDAN
Homo sapiens, Probes & Drugs

Targets (6):
- PDE3A (phosphodiesterase 3A): biochemical pActivity 6.28
- PDE3B (phosphodiesterase 3B): biochemical pActivity 6.28
- PDE4A (phosphodiesterase 4A): biochemical pActivity 6.28
- PDE4B (phosphodiesterase 4B): biochemical pActivity 6.28
- PDE4C (phosphodiesterase 4C): biochemical pActivity 6.28
- PDE4D (phosphodiesterase 4D): biochemical pActivity 6.28
